# HP_PERIPHERAL_VISUAL_FIELD_LOSS

Organism: Homo sapiens
Source: MSigDB 2026.2.Hs, Human Phenotype Ontology

Peripheral visual field loss. Loss of peripheral vision with retention of central vision, resulting in a constricted circular tunnel-like field of vision. [https://orcid.org/0000-0002-0736-9199]

Members (127):
- USH2A (usherin)
- IMPDH1 (inosine monophosphate dehydrogenase 1)
- ARL6 (ARF like GTPase 6)
- NRL (neural retina leucine zipper)
- PRPF4 (pre-mRNA splicing tri-snRNP complex factor PRPF4)
- CRX (cone-rod homeobox)
- RLBP1 (retinaldehyde binding protein 1)
- NR2E3 (nuclear receptor subfamily 2 group E member 3)
- RBP3 (retinol binding protein 3)
- CFAP20 (cilia and flagella associated protein 20)
- CERKL (CERK like autophagy regulator)
- PROM1 (prominin 1)
- SPATA7 (spermatogenesis associated 7)
- PDZD7 (PDZ domain containing 7)
- PRPF31 (pre-mRNA processing factor 31)
- RDH12 (retinol dehydrogenase 12)
- GUCA1B (guanylate cyclase activator 1B)
- IDH3B (isocitrate dehydrogenase (NAD(+)) 3 non-catalytic subunit beta)
- PRPF6 (pre-mRNA processing factor 6)
- TUB (TUB bipartite transcription factor)
- RNU4ATAC (RNA, U4atac small nuclear)
- PCDH15 (protocadherin related 15)
- CLRN1 (clarin 1)
- HGSNAT (heparan-alpha-glucosaminide N-acetyltransferase)
- RNU6-9 (RNA, U6 small nuclear 9)
- AGBL5 (AGBL carboxypeptidase 5)
- CHM (CHM Rab escort protein)
- SLC6A6 (solute carrier family 6 member 6)
- NEK2 (NIMA related kinase 2)
- RNU6-2 (RNA, U6 small nuclear 2)
- RHO (rhodopsin)
- ARHGEF18 (Rho/Rac guanine nucleotide exchange factor 18)
- ZNF408 (zinc finger protein 408)
- ROM1 (retinal outer segment membrane protein 1)
- FSD1L (fibronectin type III and SPRY domain containing 1 like)
- IMPG1 (interphotoreceptor matrix proteoglycan 1)
- MYO7A (myosin VIIA)
- PDE6B (phosphodiesterase 6B)
- RP9 (RP9 pre-mRNA splicing factor)
- SDHA (succinate dehydrogenase complex flavoprotein subunit A)
- CRB1 (crumbs cell polarity complex component 1)
- RRM2B (ribonucleotide reductase regulatory TP53 inducible subunit M2B)
- SNRNP200 (small nuclear ribonucleoprotein U5 subunit 200)
- DLAT (dihydrolipoamide S-acetyltransferase)
- CDHR1 (cadherin related family member 1)
- CCDC28B (coiled-coil domain containing 28B)
- MAK (male germ cell associated kinase)
- PDE6A (phosphodiesterase 6A)
- CABP4 (calcium binding protein 4)
- KIAA1549 (KIAA1549)
- RPE65 (retinoid isomerohydrolase RPE65)
- PRCD (photoreceptor disc component)
- DHX38 (DEAH-box helicase 38)
- CA4 (carbonic anhydrase 4)
- OFD1 (OFD1 centriole and centriolar satellite protein)
- EFEMP1 (EGF-like fibulin extracellular matrix protein 1)
- MERTK (MER proto-oncogene, tyrosine kinase)
- BBS2 (Bardet-Biedl syndrome 2)
- CC2D2A (coiled-coil and C2 domain containing 2A)
- ADGRV1 (adhesion G protein-coupled receptor V1)
- RNU4-2 (RNA, U4 small nuclear 2)
- PRPH2 (peripherin 2)
- REEP6 (receptor accessory protein 6)
- SLC7A14 (solute carrier family 7 member 14)
- AHR (aryl hydrocarbon receptor)
- RNU6-8 (RNA, U6 small nuclear 8)
- CNGB1 (cyclic nucleotide gated channel subunit beta 1)
- BBS1 (Bardet-Biedl syndrome 1)
- DHDDS (dehydrodolichyl diphosphate synthase subunit)
- PRPF8 (pre-mRNA processing factor 8)
- POMGNT1 (protein O-linked mannose N-acetylglucosaminyltransferase 1 (beta 1,2-))
- EYS (EGF-like photoreceptor maintenance factor)
- USH1C (USH1 protein network component harmonin)
- CYP1B1 (cytochrome P450 family 1 subfamily B member 1)
- KLHL7 (kelch like family member 7)
- ZNF513 (zinc finger protein 513)
- KIZ (kizuna centrosomal protein)
- AHI1 (Abelson helper integration site 1)
- IDH3A (isocitrate dehydrogenase (NAD(+)) 3 catalytic subunit alpha)
- PRPF3 (pre-mRNA processing factor 3)
- RP2 (RP2 activator of ARL3 GTPase)
- BEST1 (bestrophin 1)
- IFT140 (intraflagellar transport 140)
- ALMS1 (ALMS1 centrosome and basal body associated protein)
- USH1G (USH1 protein network component sans)
- TOPORS (TOP1 binding arginine/serine rich protein, E3 ubiquitin ligase)
- FAM161A (FAM161 centrosomal protein A)
- TULP1 (TUB like protein 1)
- ARL2BP (ARF like GTPase 2 binding protein)
- CWC27 (CWC27 spliceosome associated cyclophilin)
- RDH5 (retinol dehydrogenase 5)
- TTC8 (tetratricopeptide repeat domain 8)
- PCARE (photoreceptor cilium actin regulator)
- IFT43 (intraflagellar transport 43)
- MYOC (myocilin)
- RGR (retinal G protein coupled receptor)
- ESPN (espin)
- GUCY2D (guanylate cyclase 2D, retinal)
- CNGA1 (cyclic nucleotide gated channel subunit alpha 1)
- POU3F4 (POU class 3 homeobox 4)
- ARL3 (ARF like GTPase 3)
- IFT172 (intraflagellar transport 172)
- RP1L1 (RP1 like 1)
- SH3TC2 (SH3 domain and tetratricopeptide repeats 2)
- TMEM216 (transmembrane protein 216)
- WHRN (whirlin)
- SAG (S-antigen visual arrestin)
- CDH23 (cadherin related 23)
- CFAP418 (cilia and flagella associated protein 418)
- ABCA4 (ATP binding cassette subfamily A member 4)
- HKDC1 (hexokinase domain containing 1)
- SAXO6 (stabilizer of axonemal microtubules 6)
- UBAP1L (ubiquitin associated protein 1 like)
- KCNJ13 (potassium inwardly rectifying channel subfamily J member 13)
- LRAT (lecithin retinol acyltransferase)
- IFT88 (intraflagellar transport 88)
- SCAPER (S-phase cyclin A associated protein in the ER)
- IMPG2 (interphotoreceptor matrix proteoglycan 2)
- PDE6G (phosphodiesterase 6G)
- RPGR (retinitis pigmentosa GTPase regulator)
- LCA5 (lebercilin LCA5)
- FSCN2 (fascin actin-bundling protein 2, retinal)
- COQ8B (coenzyme Q8B)
- OTX2 (orthodenticle homeobox 2)
- SEMA4A (semaphorin 4A)
- RNU6-1 (RNA, U6 small nuclear 1)
- RP1 (RP1 axonemal microtubule associated)

Exact source: HP:0007994
